regulatory ncRNA-mediated heterochromatin formation
Arabidopsis thaliana, Gene Ontology annotations

A heterochromatin formation-based gene silencing process mediated by a regulatory non-coding RNA molecule that occur before the beginning of trancription.

Identifier: GO:0031048
Synonyms: ncRNA-mediated heterochromatin formation; RNA interference-like chromatin silencing; RNA-dependent heterochromatin formation; RNA-mediated chromatin silencing; RNA-mediated transcriptional silencing; RNAi-directed chromatin silencing
Parent terms: is a regulatory ncRNA-mediated gene silencing; is a heterochromatin formation
Child terms with annotated genes: siRNA-mediated heterochromatin formation (56)
Aspect: biological process
Evidence codes: IBA biological aspect of ancestor; IDA direct assay; IEP expression pattern; IMP mutant phenotype; ISS sequence or structural similarity; TAS traceable author statement

Genes annotated directly (8):
- AGO4 (Argonaute family protein): acts upstream of or within, TAS PMID:17993621
- AT3G17712 (uncharacterized protein): involved in, IBA
- AT3G17740 (uncharacterized protein): involved in, IBA
- FCA (flowering time control protein FCA): acts upstream of or within, IMP PMID:17916737
- FHL (far-red-elongated hypocotyl1-like protein): involved in, ISS
- FHY1: involved in, IDA PMID:25071219
- FPA (RNA binding protein): acts upstream of or within, IMP PMID:17916737
- SUVH5 (SU(VAR)3-9 homolog 5): acts upstream of or within, IEP PMID:16582009

Further genes annotated to more specific terms (55):
- AT3G29375 (XH domain-containing protein)
- chr31 (chromatin remodeling 31)
- SUVR1 (histone-lysine N-methyltransferase SUVR2-like protein)
- ROS4 (Acyl-CoA N-acyltransferase with RING/FYVE/PHD-type zinc finger protein)
- AT3G20010 (SNF2 domain-containing protein / helicase domain-containing protein / zinc finger protein-like protein)
- AT1G54440 (Polynucleotidyl transferase, ribonuclease H fold protein with HRDC domain-containing protein)
- AT1G28060 (Pre-mRNA-splicing factor 3)
- CHR42 (chromatin remodeling 42)
- IDN2 (XH/XS domain-containing protein)
- AT1G62970 (Chaperone DnaJ-domain superfamily protein)
- DMS11 (Histidine kinase-, DNA gyrase B-, and HSP90-like ATPase family protein)
- DRM3 (S-adenosyl-L-methionine-dependent methyltransferases superfamily protein)
- SUVH9 (SU(VAR)3-9 homolog 9)
- CHR34 (chromatin remodeling 34)
- AT5G50780 (Histidine kinase-, DNA gyrase B-, and HSP90-like ATPase family protein)
- FVE (Transducin family protein / WD-40 repeat family protein)
- NERD (GW repeat- and PHD finger-containing protein NERD)
- AT1G49590 (C2H2 and C2HC zinc fingers superfamily protein)
- AT5G35910 (Polynucleotidyl transferase, ribonuclease H fold protein with HRDC domain-containing protein)
- AT3G54760 (dentin sialophosphoprotein-like protein)
- SUVH2 (SU(VAR)3-9 homolog 2)
- KTF1 (kow domain-containing transcription factor 1)
- AT2G16490 (XH domain-containing protein)
- AT4G01780 (XH/XS domain-containing protein)
- FDM2 (XH/XS domain-containing protein)
- EMB2770 (pre-mRNA splicing factor-like protein)
- DMS3 (defective in meristem silencing 3)
- AT3G32330 (DNA repair protein-like protein)
- NRPB9B (RNA polymerases M/15 Kd subunit)
- AT5G11470 (bromo-adjacent homology (BAH) domain-containing protein)
- AT5G09540 (Chaperone DnaJ-domain superfamily protein)
- CHR38 (chromatin remodeling 38)
- AT4G01180 (XH/XS domain-containing protein)
- AT1G11100 (SNF2 domain-containing protein / helicase domain-containing protein / zinc finger protein-like protein)
- IBM1 (Transcription factor jumonji (jmjC) domain-containing protein)
- FDM1 (XH/XS domain-containing protein)
- AT5G59390 (XH/XS domain-containing protein)
- CHR40 (chromatin remodeling 40)
- FDM5 (XH/XS domain-containing protein)
- AGO6 (Argonaute family protein)
- FDM4 (XH/XS domain-containing protein)
- EIP9 (Chaperone DnaJ-domain superfamily protein)
- EDA16 (SNF2 domain-containing protein / helicase domain-containing protein / zinc finger protein-like protein)
- AT1G50410 (SNF2 domain-containing protein / helicase domain-containing protein / zinc finger protein-like protein)
- NRPD2A (nuclear RNA polymerase D2A)
- SUVR4 (SET-domain containing protein lysine methyltransferase family protein)
- AT3G31900 (ATP-dependent helicase family protein)
- FDM3 (XH/XS domain-containing protein)
- DRD1 (SNF2 domain-containing protein / helicase domain-containing protein)
- AT4G24970 (Histidine kinase-, DNA gyrase B-, and HSP90-like ATPase family protein)
- MET1 (methyltransferase 1)
- RDM4 (RNA-directed DNA methylation 4)
- RDM1 (RNA-DIRECTED DNA METHYLATION 1)
- SUVR2 (SET-domain containing protein lysine methyltransferase family protein)
- AT3G32280 (ATP-dependent helicase family protein)
